lipid oxidation
Homo sapiens, Harmonizome dataset GO Biological Process Annotations 2025

The removal of one or more electrons from a lipid, with or without the concomitant removal of a proton or protons, by reaction with an electron-accepting substance, by addition of oxygen or by removal of hydrogen. (Gene Ontology, GO_0034440)

Link: http://amigo.geneontology.org/amigo/term/GO:0034440
Set type: biological process
Association: gene-biological process associations from curated gene annotations
Measurement: association by literature curation

Genes (14):
- ACOX1 (acyl-CoA oxidase 1)
- ACSM1 (acyl-CoA synthetase medium chain family member 1)
- ADIPOQ (adiponectin, C1Q and collagen domain containing)
- ADIPOR1 (adiponectin receptor 1)
- ADIPOR2 (adiponectin receptor 2)
- ALOX12 (arachidonate 12-lipoxygenase, 12S type)
- ALOX12B (arachidonate 12-lipoxygenase, 12R type)
- ALOX15 (arachidonate 15-lipoxygenase)
- ALOX15B (arachidonate 15-lipoxygenase type B)
- ALOX5 (arachidonate 5-lipoxygenase)
- HAO2 (hydroxyacid oxidase 2)
- PLA2G7 (phospholipase A2 group VII)
- PPARGC1A (PPARG coactivator 1 alpha)
- SAMD1 (sterile alpha motif domain containing 1)
